ginkgo
Homo sapiens, Harmonizome dataset GeneRIF Biological Term Annotations

Set type: biological term
Association: gene-biological term associations from literature-supported statements describing functions of genes
Measurement: association by literature curation

Genes (10):
- IL6 (interleukin 6)
- CYP1A1 (cytochrome P450 family 1 subfamily A member 1)
- AHR (aryl hydrocarbon receptor)
- CRP (C-reactive protein)
- NR1I2 (nuclear receptor subfamily 1 group I member 2)
- NFE2L2 (NFE2 like bZIP transcription factor 2)
- PRKCA (protein kinase C alpha)
- NR1I3 (nuclear receptor subfamily 1 group I member 3)
- APP (amyloid beta precursor protein)
- HMOX1 (heme oxygenase 1)
